MECP2 (methyl-CpG binding protein 2)
Homo sapiens, ChEA3 tissue library, circulatory

Content: genes co-expressed with the factor in samples of this tissue

Co-expressed genes (300):
CBFA2T2, PHF12, FOXN3, WNK1, GPRASP1, SPEN, KAT6B, TMEM63A, USP49, ASH1L, TRIM56, BPTF, TUT4, CD302, POGZ, NIPBL, ZNF33A, PPP1R3E, ARHGAP26, CBLB, SATB1, LDLRAD4, SCAF11, NFX1, PRDM2,
CREBBP, MYO15B, SETD5, RBM33, KMT2A, ZNF445, DNHD1, BRD10, MYORG, ZMIZ1, GATAD1, WASH5P, NFAT5, CRTC3, ARHGEF6, L3MBTL1, DBT, PHF21A, STAG3, KANSL1, ZNF483, ZNF154, IQSEC1, ATXN7, SOS1,
NCOR1, CSAD, GNG7, BCL2, RCOR3, RNPC3, NPIPB4, GSE1, ARID1B, GPATCH8, PROX1, OPA3, SLC2A11, BCL6, KMT2C, CCSER2, EZH1, TC2N, STARD9, CYB5R5, SYT15, CARINH, RP11-147L13.7, SYNE2, PLEKHM3,
KAT2B, AAK1, GALR1, CPAMD8, ABI2, RREB1, MTRFR, ZC3H6, ARL17A, GTF2IRD2B, SZT2, MLLT6, MSI2, AP000347.2, BRWD3, GOLGA8N, CBX7, SEMA6A, REV3L, NSUN5P1, NTRK3, PLEKHM1P1, ZNF506, ZKSCAN8, LYST,
ZFP14, PIAS1, CDKL5, UNC80, CCDC146, ATXN2, CCDC69, ZFP36L1, HIPK2, ZNF791, ASB14, TMC2, OLA1P3, CFLAR, F2RL3, STAG3L3, MED13L, ZNF708, WTIP, SMAD9, PARP11, ZNF793, CYP3A4, CCDC125, MEF2A,
AKR1B15, SIK2, CICP14, AL590762.10, ARID1A, TET1, FAXDC2, EP400P1, ZFP36L2, HECTD4, C12orf76, STK33, MPPED2, TTLL3, ZFAND5, ZBTB44, RP3-449O17.1, ZNF91, NCOA1, CTD-2554C21.2, ZNF318, RP11-308D16.2, KLRD1, AC024560.3, SETD2,
N4BP2L2, CCDC200, MUC20, BMS1P1, ARID2, ZNF431, TTC7B, R3HDM2, ZNF83, KLF8, NR2C2, TTC34, DYNC2I1, KANSL1L, PRELP, MTCO1P1, NPIPB5, CYB5R4, FGF13, BBS5, EYS, OPHN1, KALRN, CECR2, B4GALNT2,
C2CD3, C4BPB, ADGRG2, AKAP19, TPTEP1, RPS6KA5, ECHDC2, ANKLE1, ATG16L2, MAK, POLR2J2, TNS1, IYD, SORCS1, KYNU, GSTM2, FOXO3, POU2F1, GNAL, RP11-33B1.1, PBX1, WNT2B, RABL2A, CCDC30, RASEF,
GLB1L3, APOL4, UBN2, PPP1R12B, GOLGA2P5, PLEKHG3, C2orf92, ARHGEF9, GTF2IP20, LPP, SPATA6L, GCSAML, RFX3, ZNF43, AL136097.1, LRCH3, KDM7A, MBD5, AFF1, HDAC4, UBAP1L, ATRX, C8orf34, RP11-848G14.5, ZNF107,
GPX3, NUTM2D, CMKLR1, XKR4, KDM6B, RFX7, NRIP2, PLCXD3, RP11-124L9.2, MED28, LRRN2, GABBR1, ZNF554, LATS1, CCDC180, GHR, CC2D2B, WDR26, AGO3, PPM1L, USP6, TFDP2, ASB4, NPEPPS, MLYCD,
SPDYE10, PRR3, RABGAP1L, N4BP2L1, SYNGAP1, TRIM73, PLIN5, CAPN7, USP32P2, CTD-2311M21.2, ZNF37BP, EP300, SNX29P2, RP11-453N18.1, AC073333.1, USF3, RERE, TEX35, PGBD2, QKI, VNN3P, IL16, EFCAB5, SLC37A2, NDRG2,
KCNB1, ZNF292, ZNF471, ZNF347, BLTP3A, ACOT11, SSBP2, MAGI2, TPCN2, MCF2L, PDE7A, JMY, SPATA6, TTBK2, ZNF529, SMG1, EVL, RGS6, ENOSF1, RGSL1, BAZ2B, PUM2, SMARCA2, SUSD6, ZNF37A
